positive regulation of histone H3-K27 methylation (GO:0061087)
Mus musculus, miEAA, GO Annotations indirect mature

microRNAs (5):
- mmu-miR-181a-5p
- mmu-miR-24-3p
- mmu-miR-323-3p
- mmu-miR-340-5p
- mmu-miR-34b-5p
